Organism: Caenorhabditis elegans
Source: Gene Ontology annotations
Aspect: biological process
Evidence codes: IMP mutant phenotype

Genes annotated directly (1):
- mlc-4 (Myosin regulatory light chain): involved in, IMP PMID:10427096

GO term: meiosis I cytokinesis
A cell cycle process that results in the division of the cytoplasm of a cell after meiosis I, resulting in the separation of the original cell into two daughter cells.
Identifier: GO:0007110
Synonyms: cytokinesis after meiosis I
Parent terms: is a meiotic cytokinesis; is a meiosis I cell cycle process
